Gene set: basomedial amygdaloid nucleus, anterior part
Species: Mus musculus
Database: Enrichr library Allen Brain Atlas
Set type: genes expressed above or below the brain average in a brain structure
Resource: http://www.brain-map.org/

Up-regulated or higher (301):
Prph2, Prph, Scn11a, Pde9a, Saa1, Fance, Nr2f1, Lsm12, Cdo1, Filip1, Plcz1, Tmem39b, Foxj3, Fcer2a, Rfx1, Washc1, Pak3, Myh11, Gabrb1, Rax, Zdhhc5, Bcorl1, Pkp1, Des, Eif2ak3, Commd10,
Six1, L2hgdh, Tnfrsf12a, Tnfaip3, Ssr3, Xpo7, Rdh12, Trappc6b, Nrp2, Lhfpl1, Tmem236, Ptpn6, Rreb1, Gtf2h2, Csrnp2, Epn2, Otof, Rfx3, Adgrl2, Armc8, Armc7, Zfp346, Otulinl, Scyl1, Dhcr7,
Vps4a, Zfp647, Alg14, Oxtr, Vps16, Spryd4, Slc25a22, Aspdh, Top2b, Hnf1b, Cpa3, Tmem9, Bcl2l2, Ripply3, Tfpt, Pcsk9, Nlrp5, Ucp2, Gpr85, Cd209a, Myh4, Lonrf3, C10ORF35, Wtip, Dcaf7,
Acvr2a, Kin, Klk9, Krt23, Alkbh8, Gps2, Btk, Zdhhc6, Dedd, Pcyox1, Kif23, Adcy6, Crtc2, Slc2a10, Kdm4b, Ddx39a, Meaf6, Smoc1, Ptrh2, Ilkap, Tek, Eif2b2, Pcdh11x, Thap2, Fgf2,
Lime1, Lmo7, Sf3a1, C10ORF90, Picalm, Polr2k, Mios, Nectin1, Zfp148, Mapk8ip2, Glce, Mrps5, Eif4e3, Lamb3, Angel2, Crb1, Podnl1, Eipr1, Pcgf1, Chek1, Rpn1, Glt8d1, N4bp2l1, Mdp1, Meig1,
Mrpl27, Sec61a2, Egln2, Clspn, Brd8, Slc15a1, Nme4, Pnrc2, Ptpn1, Kcnc4, Zxdc, Polr3c, Abhd14b, Fgd2, Thoc3, Gnpat, Negr1, Prss21, Grhl1, Pip5k1b, Tox3, Thra, Crnkl1, Cxcl16, Xrcc6,
Hinfp, Sap18, Cmbl, Tfcp2, Snrnp27, Stc2, Nucb2, Cdh16, Epcam, Serp2, Abhd16a, Nup43, Marcksl1, Traf1, Dus1l, Rnf121, Prokr2, Wdr74, Ssbp2, Usp10, Heatr1, Cdh4, Gtf2h1, Galnt11, SLC22A24,
Kctd4, Cnot1, Tceal9, Gmfb, Eefsec, Slc2a3, Crhr2, Omg, Esr1, Gtf2f2, Pla2g5, Ikbkb, Bdh2, Itga4, Ern2, Tmem11, Rab27a, Cyb5b, Camk2d, Ilf2, Tpp1, Gdf1, Cdkn2c, Slc25a35, Sbsn,
Stim1, Aldh18a1, Ppox, Oma1, P2ry12, Slc16a14, Dnajc16, Gas1, Trhr, Cd68, Metap1d, Rsrc1, LOC102723545, Arhgap19, Pnmt, Ulbp1, Usp16, Nkain2, Ptx3, Fam110c, B4galt6, Dhrs11, Tacr1, Ankmy2, Ppm1m,
Chchd6, Ptdss2, Cdrt4, Riok3, ZNF395, Sptlc1, Tmem120b, Nle1, Necab2, Ube2a, Tomm6, Tekt3, Elk3, Vkorc1l1, Ap2m1, Bnc1, Adgrg6, Ppm1g, Ccdc42, Lman2l, Dnajb12, Trpc4ap, Pold1, Atg10, Scn5a,
Ascc2, Fbrs, Myo9b, Efna1, Grin3a, Hip1, Slc25a43, Smpd4, Pex5, Lypd1, Chd2, Tex10, Tmlhe, Slc35a4, Rmnd1, Txndc11, Ttc14, Fbf1, Blcap, Poc1a, Entpd1, Fbxl6, Flt1, Slc17a4, Kcnk13,
Edf1, Tprg1, Ppp1r7, Cbx5, Rbfox1, MZT2A, Shmt1, Entpd6, Coch, Exoc7, Prr3, Slc52a2, Ino80, Dyrk1a, C9ORF85, KIAA1598, Parp14, Slc6a6, Mmrn1, Vps11, Nanp, Pcgf6, Kcnv2, Rars1, Aup1

Down-regulated or lower (300):
A4galt, Abca1, Abcc2, Acadl, Acss2, Actr5, Adad2, Adamtsl3, Adcy4, Agtrap, Akap12, Anxa5, Apeh, Arhgef10, Arhgef10l, Arpc2, Arrdc5, Atic, Awat2, Baz2b, Bcl6b, Bpifb1, C16ORF13, C17ORF89, C2ORF44,
C2ORF88, C6ORF120, C9ORF69, C9orf72, C9ORF9, Ca14, Carmil1, Casp8, Cavin4, Ccdc120, Ccdc61, Cd151, Cd3g, Cd55, Cdc25b, Cdk5, Cdr2, Cdr2l, Cdx4, Cebpg, Cenpo, Cfh, Chtf18, Cib1, Cib3,
Cldn22, Clec14a, Clec4d, Clvs1, Ccr4, Col11a2, Col4a5, Crbn, Cryba2, Ctdsp1, Cubn, Cyb5d1, Disp1, Dixdc1, Dlec1, Dnajc19, Dnajc25, Dnhd1, Dscc1, Dtwd2, Eef1d, Emb, Enpep, Entrep1, Ephb1,
Epyc, Eya4, Fam163a, Fam170a, Fam78b, Fan1, Fancc, Fastkd2, Fbxo32, Fermt3, Fmnl3, Fmo3, G6pdx, Gatm, Glb1l, Gnb3, Gngt1, Gp2, Gpr107, Gramd2b, Grm6, Gsdme, Gtpbp8, Gtse1, Gsr,
Gyg1, H1f6, Hadhb, Hemgn, Hivep1, Hormad1, Hspg2, Hvcn1, Iah1, Ifnk, Il17re, Ing1, Isca2, Itfg2, Itga2, Itgb1bp1, Kbtbd12, Kcnh8, Kcnj10, Kcnj8, KIAA0391, Kif13a, Kifc3, Klc4, Klf15,
Klk6, Letm2, Lgals3bp, Lgi4, Llgl1, LOC101928991, LOC101929469, LOC102723903, Lpar6, Lpcat1, Lrch2, Lrg1, Lrig3, Lrrc8c, Lrrtm2, Lsm1, Lsm5, Ltc4s, Lypla1, Magea10, Map7d3, Mboat1, Mcm8, Mier1, Mkrn3,
Mrpl19, Mrps11, Msrb3, Mtm1, Mul1, Nags, Nanos3, Ncf4, Ndufb5, Neil1, Nmral1, Noxa1, Npc1, Nrip2, Ntn4, Nudcd1, Nup54, Nus1, Obscn, Ociad1, Odam, Or10j5, Or10q1, Or1j1, Or4k5,
Or51e1, Or52b4, Or52l1, Ostf1, Oxa1l, P2rx6, Padi2, Pak4, Pals2, Paqr8, Pcdha7, Pdcd1, Pdcl2, Pdp2, Pex13, Phlpp1, Pikfyve, Pkn3, Plcb4, Plce1, Plin3, Pmel, Ppard, Ppie, Ppm1n,
Ppp1r14a, Ppp3cc, Pptc7, Pram1, Prdx1, Prdx4, Prpsap2, Prss41, Psmb9, Ptger1, Ptpn13, Ptprm, Pus3, Pus7l, Pmp22, Pym1, Rab37, Rab39b, Rad50, Rasa4, Rbm27, Rdh14, Recql5, Rgs9bp, Rassf4,
Rinl, Rnf128, Rnf144a, Rtn4ip1, Rttn, S100a4, Samd10, Scn1a, Sdsl, Sema3d, Sema4c, Sema7a, Septin7, SERPINB1, Serpind1, Serpinf1, Sirt1, Slc16a1, Slc25a15, Slc25a39, Slc2a2, SLC35E2B, Slc38a2, Slc38a5, Slc4a9,
Smarcd2, Snx19, Sorbs3, Sowahb, Sox13, Sp1, Spesp1, Srebf1, St6galnac1, St6galnac4, Stard5, Stk33, Sufu, Tektl1, Tifa, Timm10, Tjp3, Tmem132c, Tmem171, Tmem62, Tmem67, Tmem95, Tmf1, Tpcn2, Tpo,
Tpra1, Tprkb, Trmu, Tsc22d3, Tspan8, Tstd2, Ttk, Ttll10, Tubb1, Tymp, Uba7, Ube2u, Ufsp2, Ugt8a, Unc5cl, Uqcr10, Urod, Usp42, Vwf, Zan, Zcchc17, ZNF251, ZNF559-ZNF177, ZNF567, ZNF804B
